FAM13C (Homo sapiens): relations recorded in curated interaction databases

FAM13C interacts with AHCYL1 (IntAct/BioGRID) [PMID 26186194, 28514442, 33961781]; AHCYL2 (IntAct/BioGRID) [PMID 26186194, 28514442, 33961781]; APBB1 (IntAct) [PMID 24284412]; CCDC172 (IntAct/BioGRID) [PMID 25416956, 31515488]; CCDC85B (IntAct/BioGRID/HPRD) [PMID 16189514]; CEP70 (IntAct/BioGRID) [PMID 25416956]; DVL3 (IntAct/BioGRID) [PMID 25416956]; HMBOX1 (IntAct/BioGRID) [PMID 25416956]; KIF2A (IntAct/BioGRID) [PMID 25416956, 31515488]; LMNA (BioGRID) [PMID 33961781]; MED4 (IntAct/BioGRID) [PMID 25416956]; MEOX2 (IntAct/BioGRID) [PMID 25416956]; MESD (IntAct/BioGRID) [PMID 32296183]; MORF4L1 (IntAct/BioGRID) [PMID 32296183]; MTUS2 (IntAct/BioGRID) [PMID 25416956]; PDZRN3 (IntAct/BioGRID) [PMID 26186194, 28514442]; PHC2 (IntAct/BioGRID) [PMID 25416956]; SDCBP2 (IntAct/BioGRID) [PMID 25416956]; TFIP11 (IntAct/BioGRID) [PMID 25416956, 31515488]; TUBA3C (IntAct/BioGRID) [PMID 26186194, 28514442]; TUBA3D (IntAct) [PMID 28514442]; YTHDF1 (BioGRID) [PMID 34133714].